Kinase: VRK3 (VRK serine/threonine kinase 3)
Species: Homo sapiens
Database: KEA3, PhosphoNetworks.rawKSI library
Content: substrates found on protein microarrays (PhosphoNetworks)

Substrates (83):
- ABI2 (abl interactor 2)
- AGFG2 (ArfGAP with FG repeats 2)
- AIRE (autoimmune regulator)
- ARHGAP20 (Rho GTPase activating protein 20)
- ASAP3 (ArfGAP with SH3 domain, ankyrin repeat and PH domain 3)
- BPNT1 (3'(2'), 5'-bisphosphate nucleotidase 1)
- CAMKK1 (calcium/calmodulin dependent protein kinase kinase 1)
- CEP43 (centrosomal protein 43)
- CHEK1 (checkpoint kinase 1)
- CHEK2 (checkpoint kinase 2)
- CRY1 (cryptochrome circadian regulator 1)
- CSNK1G2 (casein kinase 1 gamma 2)
- CSRP3 (cysteine and glycine rich protein 3)
- CTTN (cortactin)
- CXXC1 (CXXC finger protein 1)
- DAPK2 (death associated protein kinase 2)
- DAZAP1 (DAZ associated protein 1)
- DRAM1 (DNA damage regulated autophagy modulator 1)
- DUSP11 (dual specificity phosphatase 11)
- ERCC6L (ERCC excision repair 6 like DNA helicase)
- ERF (ETS2 repressor factor)
- ETS2 (ETS proto-oncogene 2, transcription factor)
- EZH1 (enhancer of zeste 1 polycomb repressive complex 2 subunit)
- FEV (FEV transcription factor, ETS family member)
- FGR (FGR proto-oncogene, Src family tyrosine kinase)
- GPBP1L1 (GC-rich promoter binding protein 1 like 1)
- GRK5 (G protein-coupled receptor kinase 5)
- HLCS (holocarboxylase synthetase)
- HSFX1 (heat shock transcription factor family, X-linked 1)
- ID4 (inhibitor of DNA binding 4)
- LMX1A (LIM homeobox transcription factor 1 alpha)
- MAGEA9 (MAGE family member A9)
- MAP4K5 (mitogen-activated protein kinase kinase kinase kinase 5)
- MAPK12 (mitogen-activated protein kinase 12)
- MAPK7 (mitogen-activated protein kinase 7)
- MATR3 (matrin 3)
- MDM4 (MDM4 regulator of p53)
- MLX (MAX dimerization protein MLX)
- MTA1 (metastasis associated 1)
- NACC2 (NACC family member 2)
- NOC2L (NOC2 like nucleolar associated transcriptional repressor)
- NOL7 (nucleolar protein 7)
- NR0B2 (nuclear receptor subfamily 0 group B member 2)
- NUCLEOLIN (nucleolin multifunctional protein)
- NUP107 (nucleoporin 107)
- NUP133 (nucleoporin 133)
- OLIG3 (oligodendrocyte transcription factor 3)
- ORC1 (origin recognition complex subunit 1)
- OTUD7B (OTU deubiquitinase 7B)
- PDS5A (PDS5 cohesin associated factor A)
- PHACTR3 (phosphatase and actin regulator 3)
- PHB2 (prohibitin 2)
- PHKG2 (phosphorylase kinase catalytic subunit gamma 2)
- PKNOX1 (PBX/knotted 1 homeobox 1)
- PPP2R1A (protein phosphatase 2 scaffold subunit Aalpha)
- PPP2R1B (protein phosphatase 2 scaffold subunit Abeta)
- PRDM1 (PR/SET domain 1)
- PRIM2 (DNA primase subunit 2)
- PRKACA (protein kinase cAMP-activated catalytic subunit alpha)
- PRKD2 (protein kinase D2)
- PTBP1 (polypyrimidine tract binding protein 1)
- RELL2 (RELT like 2)
- RIPK3 (receptor interacting serine/threonine kinase 3)
- RNF19A (ring finger protein 19A, RBR E3 ubiquitin protein ligase)
- RPA1 (replication protein A1)
- RPS6KA2 (ribosomal protein S6 kinase A2)
- SHC3 (SHC adaptor protein 3)
- SMUG1 (single-strand-selective monofunctional uracil-DNA glycosylase 1)
- SOX10 (SRY-box transcription factor 10)
- SOX30 (SRY-box transcription factor 30)
- SRSF4 (serine and arginine rich splicing factor 4)
- STK16 (serine/threonine kinase 16)
- TEAD3 (TEA domain transcription factor 3)
- VHL (von Hippel-Lindau tumor suppressor)
- WDR45B (WD repeat domain 45B)
- WWP1 (WW domain containing E3 ubiquitin protein ligase 1)
- XRCC1 (X-ray repair cross complementing 1)
- ZBED1 (zinc finger BED-type containing 1)
- ZBTB44 (zinc finger and BTB domain containing 44)
- ZIC4 (Zic family zinc finger 4)
- ZNF414 (zinc finger protein 414)
- ZNF496 (zinc finger protein 496)
- ZNF597 (zinc finger protein 597)
